Organism: Mus musculus
Source: miEAA, miRTarBase mature

microRNAs (3):
mmu-miR-3473a, mmu-miR-882, mmu-miR-185-5p

microRNA set: Lrrc10b
